Relations of Homo sapiens CLCN6 in curated interaction databases, through Pathway Commons

CLCN6 interacts with ATG4C (BioGRID) [PMID 33961781]; ATP6V0A2 (IntAct/BioGRID) [PMID 28514442, 33961781]; ERBB2 (IntAct/BioGRID) [PMID 25640309]; HNF4A (BIND) [PMID 14988562]; MAX (BIND) [PMID 12808131]; MOV10 (BioGRID) [PMID 22658674]; MYC (BIND) [PMID 12808131]; PPP2R1A (BioGRID) [PMID 23443559]; RIGI (BioGRID) [PMID 32513696]; TRIM67 (BioGRID) [PMID 36215168].